# MP_RIB_BIFURCATION

Organism: Mus musculus
Source: MSigDB 2026.2.Mm, Mammalian Phenotype Ontology

forking or division of ribs, may be a result of partial rib fusions

Members (31):
Bmp7, Brd2, Chtop, Cir1, Deaf1, Dll3, Dmrt2, Dvl2, Fgfr1, Hes7, Hoxb6, Ift140, Kif7, Lfng, Mbtd1, Mdfi, Mesp2, Mks1, Myf5, Myf6, Pdgfra, Ptk7, Ripply2, Six1, Slc35a3,
Ssbp3, Tcf15, Tmem107, Tulp3, Vangl2, Wdr19

Exact source: MP:0000153
